Relations of Homo sapiens ST3GAL1 in MSigDB transcription factor motif sets, through Pathway Commons

ST3GAL1 has its expression controlled by ESR1; ESRRA; MAZ; SF1.